Gene list: increased susceptibility to neuronal excitotoxicity
Species: Mus musculus (genes given as human orthologs)
Database: Harmonizome dataset MPO Gene-Phenotype Associations
Description: greater than normal amount of neuronal cell death following exposure to a neurotoxic compound, such as kainate-induced neuronal cell death mediated via a glutamate excitotoxic process (Mammalian Phenotype Ontology, MP_0008235)
Link: http://www.informatics.jax.org/searches/Phat.cgi?id=MP:0008235
Set type: phenotype
Association: gene-phenotype associations from phenotyping studies of knockout mice
Measurement: association by various assays depending on phenotype

Genes (28):
- ADCYAP1 (adenylate cyclase activating polypeptide 1)
- AKT3 (AKT serine/threonine kinase 3)
- CAST (calpastatin)
- CNR1 (cannabinoid receptor 1)
- CX3CL1 (C-X3-C motif chemokine ligand 1)
- CX3CR1 (C-X3-C motif chemokine receptor 1)
- DRD2 (dopamine receptor D2)
- GAL (galanin and GMAP prepropeptide)
- GCLM (glutamate-cysteine ligase modifier subunit)
- GRIA2 (glutamate ionotropic receptor AMPA type subunit 2)
- GRN (granulin precursor)
- HPCA (hippocalcin)
- HTRA2 (HtrA serine peptidase 2)
- HYOU1 (hypoxia up-regulated 1)
- IL10 (interleukin 10)
- IL6 (interleukin 6)
- LYNX1 (Ly6/neurotoxin 1)
- NOS3 (nitric oxide synthase 3)
- NPAS4 (neuronal PAS domain protein 4)
- NTRK2 (neurotrophic receptor tyrosine kinase 2)
- OGG1 (8-oxoguanine DNA glycosylase)
- PARK7 (Parkinsonism associated deglycase)
- PSEN1 (presenilin 1)
- PTGS2 (prostaglandin-endoperoxide synthase 2)
- RPS6KA5 (ribosomal protein S6 kinase A5)
- SLC18A2 (solute carrier family 18 member A2)
- SLC22A3 (solute carrier family 22 member 3)
- UCP2 (uncoupling protein 2)
